CHST1
Homo sapiens, miEAA, NPInter mature

microRNAs (31):
- hsa-miR-100-3p
- hsa-miR-1193
- hsa-miR-122-3p
- hsa-miR-1247-5p
- hsa-miR-130a-3p
- hsa-miR-130b-3p
- hsa-miR-147a
- hsa-miR-1913
- hsa-miR-19a-3p
- hsa-miR-19b-1-5p
- hsa-miR-205-3p
- hsa-miR-210-3p
- hsa-miR-298
- hsa-miR-299-3p
- hsa-miR-301a-3p
- hsa-miR-301b-3p
- hsa-miR-30a-3p
- hsa-miR-30b-3p
- hsa-miR-30c-1-3p
- hsa-miR-30d-3p
- hsa-miR-30e-3p
- hsa-miR-324-3p
- hsa-miR-33b-3p
- hsa-miR-3666
- hsa-miR-4295
- hsa-miR-454-3p
- hsa-miR-486-3p
- hsa-miR-513a-3p
- hsa-miR-548q
- hsa-miR-636
- hsa-miR-92b-3p
